Relations of Homo sapiens SNORD35B in curated interaction databases, through Pathway Commons

SNORD35B interacts with HNRNPH1 (BioGRID) [PMID 26760575].